Kinase: FASTK (Fas activated serine/threonine kinase)
Species: Homo sapiens
Database: KEA3, STRING library
Content: functional partners from STRING

Associated proteins (274):
STYK1, DHX30, MT-ATP8, ZNF234, NLRX1, LANCL1, TEX36, SPMIP9, MRPS9, TFB1M, MAST2, SLC45A4, THRAP3, ZNF641, SMG5, DCTN3, PUSL1, TMEM259, DAND5, DDX28, RASGEF1A, TRUB2, SLC7A13, PHF5A, HSPA1L,
IRF2BP1, NFYB, KCNC1, KCTD15, ALDH18A1, ATN1, KCNMA1, ADIG, SNRNP70, MRPS31, NALCN, CSGALNACT2, MTF2, XK, TNKS2, PPM1G, WTIP, INPP5D, PLCXD2, NSUN4, NCOR2, EEF2K, PLEKHA8, JMY, TUFM,
PSMB3, FASTKD4, SNRPC, LIX1, FXYD7, WIPF1, TOP3B, RBL2, KCNA1, FASTKD1, MSLNL, NDUFS7, SRRM1, FASTKD5, GRIK2, GRHL3, KDM1B, CPEB1, PTCD2, BCL2L1, HIPK2, LARS2, RCC1L, ZNF22, IGF1,
BFAR, SIVA1, FBXO44, FAS, CLUH, SMAD1, NUCKS1, RPUSD4, INS, IFNE, C1orf141, HNRNPLL, MAG, AOC2, CXXC5, NALF2, INPPL1, NGRN, FYN, NCAN, SMG6, TM4SF1, FOXH1, TIAL1, NUDT2,
TAF15, MRM1, SLIRP, SCRIB, ADCY1, KCNA3, PTPA, MTNR1B, BAZ2B, SLC66A1LP, FAF1, RPUSD3, PCSK9, PITPNM2, RPS6KA4, LALBA, SNW1, ARL14, MBNL3, STH, MRPL47, FASLG, RCC2, NME3, HNRNPH2,
MACROD1, LPIN3, GRSF1, IER5, ANG, KANK1, ZC3H3, IARS2, RAB40B, KCNA2, PTBP1, CNRIP1, LAD1, GYG1, AARD, LEMD2, TAFAZZIN, IQUB, RSRC2, DPF2, RERE, ASGR2, TELO2, CD6, HTN1,
TWF2, PPP2R1A, PKN1, PDE12, MRPS2, AMER2, TIA1, U2AF2, MT-CO1, MRM3, RNF103, GTF2F2, SMG7, TNFRSF25, CCDC116, PTCD1, MTERF4, DISC1, FASTKD2, KHDRBS1, FADD, INF2, ILKAP, ZMAT3, OXGR1,
GPAA1, PDGFD, CD2, HHAT, SLC17A8, KCNK1, APOF, SYPL2, YBX1, HNRNPH1, PBX2, FAT2, ANAPC2, UBXN8, ATAD3A, NSA2, CELF1, HDHD5, SPEG, MRPS34, PRORP, LSM14B, MT-ND6, MTNR1A, POLRMT,
TRNT1, APPBP2, MRPS7, ATP6V1B1, LANCL2, MTFR1, ATP5F1D, HNRNPL, JOSD2, LYPLAL1, FOXG1, LACTB2, MTERF3, XIRP1, CRB1, GABRB1, PYCR1, ZMAT5, PHLDB2, CHERP, CD28, SUPV3L1, DTWD1, MTPAP, TLE5,
TRMT10C, PHTF2, A1BG-AS1, HNRNPA1, PLPP6, PUS1, MT-ND2, COL4A2, MRM2, FIBP, MT-ND3, LRPPRC, APAF1, MAF, ITGB3BP, ZFTRAF1, GPR183, FKBP8, DGUOK, STUB1, TMSB15A, MIA3, DCBLD2, CYC1, PNPT1,
ARL10, TMEM248, MTG1, ERAL1, FAF2, H1-1, MPV17L2, MCCC2, FASTKD3, MALSU1, TMEM256, MT-CO3, ELAC2, HCN2, PLPP3, NOA1, HIPK1, MGAM, IRF2BP2, SNRNP27, REXO2, CCL18, NOVA1, ARG1
